Organism: Homo sapiens
Source: Enrichr library GeDiPNet 2023
Set type: genes associated with a disease
Resource: http://gedipnet.bicnirrh.res.in/

Genes (19):
ADGRG2, CFTR, CLDN2, FANCM, KLHL10, MEIOB, MORC4, NANOS1, NR5A1, SOHLH1, SYCE1, SYCP3, TAF4B, TDRD9, TEX11, TEX14, TEX15, XRCC2, ZMYND15

Set: Obstructive Azoospermia
